forebrain radial glial cell differentiation
Homo sapiens, miEAA, miRPathDB GO Biological process mature

microRNAs (2):
- hsa-miR-200c-3p
- hsa-miR-133b
